GO term: endoplasmic reticulum polarization
Species: Mus musculus
Database: Gene Ontology annotations
Description: The endoplasmic reticulum organization process that results in the structure of the endoplasmic reticulum being oriented in the cell. Endoplasmic reticulum polarization serves as a mechanism to compartmentalize cellular activities and to establish cell polarity.
Identifier: GO:0061163
Synonyms: ER polarization
Parent terms: is a endoplasmic reticulum organization
Aspect: biological process
Evidence codes: IMP mutant phenotype

Genes annotated directly (1):
- Shtn1 (shootin 1): involved in, IMP PMID:23864681
